METTL9 (Homo sapiens): relations recorded in MSigDB transcription factor motif sets

METTL9 has its expression controlled by CEBPB; LEF1; MEIS1; ZNF384.